# Distal Hereditary Motor Neuropathy, Type II

Organism: Homo sapiens
Source: DisGeNET, curated associations
Class: Disease or Syndrome

Associated genes (4):
- HSPB8 (heat shock protein family B (small) member 8): score 0.39; ORPHANET; 1 papers
- HSPB1 (heat shock protein family B (small) member 1): score 0.32; ORPHANET; 1 papers
- HSPB3 (heat shock protein family B (small) member 3): score 0.31; ORPHANET; 1 papers
- FBXO38 (F-box protein 38): score 0.30; ORPHANET; 1 papers

UMLS: C3711384
